# regulation of branching involved in lung morphogenesis (GO:0061046)

Organism: Rattus norvegicus
Source: miEAA, GO Annotations indirect mature

microRNAs (1):
- rno-miR-101a-3p
